GO term: maintenance of protein location in plasma membrane
Species: Gallus gallus
Database: Gene Ontology annotations
Description: Any process in which a protein is maintained in a specific location in the plasma membrane, and is prevented from moving elsewhere.
Identifier: GO:0072660
Parent terms: is a maintenance of protein location in membrane; part of protein localization to plasma membrane
Aspect: biological process
Evidence codes: IEA electronic annotation

Genes annotated directly (2):
- CCDC88A (coiled-coil domain containing 88A): involved in, IEA
- ANK3 (ankyrin 3): involved in, IEA
